NONHSAG005239
Homo sapiens, miEAA, NPInter mature

microRNAs (9):
- hsa-miR-320d
- hsa-miR-22-3p
- hsa-miR-374c-5p
- hsa-miR-335-3p
- hsa-miR-320c
- hsa-miR-320b
- hsa-miR-410-3p
- hsa-miR-4429
- hsa-miR-425-5p
